Set: nucleomorph
Species: Homo sapiens
Database: Harmonizome dataset COMPARTMENTS Text-mining Protein Localization Evidence Scores
Description: A small, vestigial nucleus found in some plastids that derive from a eukaryotic endosymbiont. Observed in chlorarachniophytes and cryptomonads, which acquired their plastids from a green and red alga respectively. (Gene Ontology, GO_0033009)
Set type: cellular component
Association: protein-cellular component associations from automated text-mining of biomedical literature
Measurement: association by text-mining

Genes (38):
- EIF1 (eukaryotic translation initiation factor 1)
- SND1 (staphylococcal nuclease and tudor domain containing 1)
- UBE2D2 (ubiquitin conjugating enzyme E2 D2)
- UBE2L3 (ubiquitin conjugating enzyme E2 L3)
- UBE2A (ubiquitin conjugating enzyme E2 A)
- HSPA4 (heat shock protein family A (Hsp70) member 4)
- UBE2I (ubiquitin conjugating enzyme E2 I)
- ADO (2-aminoethanethiol dioxygenase)
- HSPD1 (heat shock protein family D (Hsp60) member 1)
- POLR2A (RNA polymerase II subunit A)
- LRBA (LPS responsive beige-like anchor protein)
- AK6 (adenylate kinase 6)
- SUMF2 (sulfatase modifying factor 2)
- HSP90AA1 (heat shock protein 90 alpha family class A member 1)
- DERL1 (derlin 1)
- EEF1A1 (eukaryotic translation elongation factor 1 alpha 1)
- F11R (F11 receptor)
- SYVN1 (synoviolin 1)
- RBX1 (ring-box 1)
- UBE2N (ubiquitin conjugating enzyme E2 N)
- CLPP (caseinolytic mitochondrial matrix peptidase proteolytic subunit)
- BBOX1 (gamma-butyrobetaine hydroxylase 1)
- PIWIL1 (piwi like RNA-mediated gene silencing 1)
- EEF1A1P6 (eukaryotic translation elongation factor 1 alpha 1 pseudogene 6)
- H2AC12 (H2A clustered histone 12)
- H2AJ (H2A.J histone)
- H2AC17 (H2A clustered histone 17)
- H2AC7 (H2A clustered histone 7)
- H2AC14 (H2A clustered histone 14)
- H2AC11 (H2A clustered histone 11)
- MACROH2A2 (macroH2A.2 histone)
- H2AC8 (H2A clustered histone 8)
- H2AC4 (H2A clustered histone 4)
- H2AZ2 (H2A.Z variant histone 2)
- H2AB1 (H2A.B variant histone 1)
- H2AB2 (H2A.B variant histone 2)
- MACROH2A1 (macroH2A.1 histone)
- EEF2 (eukaryotic translation elongation factor 2)
